# ZNF428 (zinc finger protein 428)

Organism: Homo sapiens
Source: ChEA3 tissue library, skin
Content: genes co-expressed with the factor in samples of this tissue

Co-expressed genes (300):
MBD3, TSR3, GFER, RALY, SCYL1, COPE, ARL6IP4, MAF1, FKBP8, STUB1, C8orf82, KCTD17, SSBP4, TMEM198, CALM3, TSPAN4, RBM42, ZNF777, LRP3, URM1, DOHH, PEX10, TMEM129, CCDC106, MZT2B,
AURKAIP1, MCRIP1, AKT1, NFKBIL1, TP53I13, BAX, DAPK3, UBXN6, ZNF358, CORO1B, RNF187, TRIR, GNB2, B3GALT6, TBCB, SCAND1, TSEN34, TMUB1, PCBP4, ZNF205, YKT6, ZNF787, SDF4, CDIPT, ISOC2,
GNL1, CD151, FBXW5, LMF2, DEXI, GNAI2, MAP2K2, SUMO3, ATP6AP1, UBE2J2, UBE2M, SLC4A2, PIN1, C1orf122, TWF2, ABHD12, CSNK1G2, INO80E, PPP1R14B, WIZ, ATAD3A, ACADS, RING1, NME4, B4GALT2,
TLE5, ZNF837, RAB5C, MAZ, NUCB1, CDK16, FASTK, MRPS34, NELFB, SENP3, SLC35B2, TMED9, SLC39A7, GPAA1, YIPF2, MXD4, PTMS, PELI3, TRIP6, PPP5C, OAZ1, CLPTM1L, TADA3, MYDGF, PTPA,
HOMER3, DYRK1B, AKT1S1, SHARPIN, AP1S1, GPR137, SZRD1, MAPK11, SGTA, GDI1, CDC37, EMC10, METRN, LMAN2, SDHAF1, CTB-50L17.10, ARHGDIA, RIC8A, MTCH1, RABL6, CDC34, KEAP1, GPX1, PPP4C, IRF2BP1,
NSMF, GTPBP6, RAB35, SLC25A6, AKR7A2, EVI5L, ZNF653, LRFN4, RNF40, AP2S1, SNX17, FZR1, TCEA2, TSSC4, APH1A, CENPB, RAB1B, PFKL, TXNL4A, PUF60, BTBD2, TMEM250, NRGN, MGAT1, CD2BP2,
SSNA1, GNA11, PTOV1, MCAT, UBTD1, MGAT4B, CLTA, PGAP6, EIF3G, IMPDH1, MPG, TAF6L, SLC52A2, ADRM1, TBKBP1, SMARCB1, GRINA, RCC1L, MOGS, CBARP, PRELID1, ARPC1B, MRPL41, TAOK2, RAB11B,
CHLSN, STARD3, NENF, AAMP, RER1, CFL1, U2AF2, POLDIP2, FUZ, ZBTB45, PKN1, TRMT61A, DPYSL4, PSMD8, CUEDC1, DNPH1, SORBS3, EGLN2, SLC38A10, RPS19BP1, RAB11FIP3, MED16, NAGLU, PSKH1, GUK1,
GSK3A, PDAP1, USF2, CCDC124, SGSM3, PLD3, ELK1, RFNG, SLX9, ADAT3, H2AX, TSC22D4, ZNF865, LLGL1, EEF1D, TMEM115, RP4-583P15.15, CHMP1A, ARFIP2, ZBTB22, CHPF, MVB12A, TMEM240, ARF5, ZNF579,
BAD, LSM4, POLR3H, PFDN6, GPS1, DDRGK1, LRRC73, SHISA4, STRN4, OGFR, SCAF1, CAVIN3, VPS4A, SURF4, KLHDC3, JOSD2, ANXA6, HSD17B1P1, FAM50A, RPS10, MIF, PPP1R35, MAN1B1, PRXL2B, EMD,
SHISA5, RABAC1, MADCAM1, GPRIN1, CHTF8, RPL27A, GTF2F1, TAB1, MRPL12, SIL1, MLLT1, OS9, FAAP100, MACROH2A2, SLC39A13, MPDU1, STX5, NADK, SIX5, ATF5, FLOT1, CHMP4B, STK11, TRMT2A, MLF2,
DRAP1, FBLL1, GTF2H4, SEPTIN9, HSPBP1, ALYREF, PPP1R12C, HSF1, SELENON, ARFGAP1, PHC2, FAM89B, RP11-80H5.5, PDLIM4, NDUFAF8, COPRS, WDR18, MEPCE, REPIN1, ECI1, TSPO, SYDE1, RANBP3, PFN1, PCYT2
